# MP_RESPIRATORY_SYSTEM_INFLAMMATION

Organism: Mus musculus
Source: MSigDB 2026.2.Mm, Mammalian Phenotype Ontology

local accumulation of fluid, plasma proteins, and leukocytes in the respiratory system

Members (214):
E2f2, Map3k14, Timp1, Ptpn6, Enpp3, Bcl6, Dusp22, Stat1, Aire, Runx3, Card11, Tk1, Mir155, Bloc1s6, Csf2rb, Siglecf, Il2, Mecom, Mus81, Prkdc, Wwtr1, Nfkbiz, Nme5, Hmox1, Usp13,
Dpp4, Plaur, Ncf2, E2f3, Cd72, Chd2, Bmi1, Lyst, Man2a1, Tomm5, Ptprc, Crocc, Hydin, Tnfrsf1b, Bpifa1, Hoxa5, Ace2, Mir223, Asah1, Bin3, Uaca, Clca1, Foxf1, Sirt1, Trex1,
Unc93b1, Rsph9, Cacna2d2, Rgs3, Cd300lf, Tlr4, Ltb4r1, Tslp, Il22, Hps1, Rora, N4bp1, Gba1, Lpo, Sting1, Tnf, Plau, Lpar2, Sftpd, Ptx3, Spef2, Foxp3, Foxa2, Fen1, Il4ra,
Prg2, Ak7, Il2ra, Lepr, Tlr7, Cav1, Bsg, Inpp5d, Sharpin, Ampd3, Havcr1, Clec7a, Crlf2, Klrc1, Alox8, Myd88, Apoe, Lipa, Dtx1, Wipf1, Pot1a, Lat, Ptgdr, Lep, Kif27,
Fcgr2b, Tmem241, Ttll1, Stk36, Dnah5, Abcg1, Cd59a, Ndfip1, Cysltr1, Tmprss2, Mmp9, Tnfaip8l2, Nckap1l, Relb, Foxo3, Il33, Zap70, Stard7, Rela, Gpr132, Ccr5, Cebpe, Tlr5, Csf2, E2f4,
Ackr3, Sftpa1, Efs, Kl, Traf3ip2, Fbn1, Tbx21, Nedd4l, Ikbke, Col1a1, Cd1d1, Sh3bp2, Dnaaf5, Vip, Cyba, Cxcr3, Fasl, Mark2, Rnf128, Thbs1, Hck, 9030622O22Rik, Smad9, Jam3, Cftr,
Atf3, Zmynd10, Csf2ra, Ccr1, Runx1, Rag2, Il25, Clec4d, Ffar2, Usp25, Abl1, Ccr2, Lgals3, Akr1c21, Adamtsl2, Gpc3, Serpine1, Ahr, Cux1, Npas3, Cmklr1, Tgfb1, Spta1, Tank, Nfkb1,
Ikzf1, Cish, Cd44, Prdx3, Upk1a, Dkc1, Trp53, Lta, Muc5b, Cby1, Nlrp1a, Arih2, Serpinb1a, Cd163, Akna, Tnfrsf1a, Git2, Scara5, Pip4k2c, Nfe2l2, Copa, Gprc5a, Dusp1, Trp73, Itgb6,
Wfdc2, Pfdn1, Traf4, AA467197, Ulk4, Nfkb2, Cox4i2, Usp38, Rragc, Mmp10, Neil2, Ltc4s, Ctla4, Npc1

Exact source: MP:0002405
